# Secretory progenitor cell, Large intestine

Organism: Homo sapiens
Source: CellMarker 2.0
Tissue: Large intestine
Condition: normal

Marker genes (23):
- MBTPS1 (membrane bound transcription factor peptidase, site 1): single-cell sequencing (PMID 29802404)
- PWARSN (Prader Willi/Angelman region RNA, SNRPN neighbor): single-cell sequencing (PMID 29802404)
- ARHGAP4 (Rho GTPase activating protein 4): single-cell sequencing (PMID 29802404)
- YARS1 (tyrosyl-tRNA synthetase 1): reported as YARS; single-cell sequencing (PMID 29802404)
- NCF1B (neutrophil cytosolic factor 1B (pseudogene)): single-cell sequencing (PMID 29802404)
- SLC9A3-OT1 (SLC9A3 3' UTR overlapping transcript 1): single-cell sequencing (PMID 29802404)
- MECOM (MDS1 and EVI1 complex locus): single-cell sequencing (PMID 29802404)
- BCYRN1 (brain cytoplasmic RNA 1): single-cell sequencing (PMID 29802404)
- PLXND1 (plexin D1): single-cell sequencing (PMID 29802404)
- TYMP (thymidine phosphorylase): single-cell sequencing (PMID 29802404)
- PJA1 (praja ring finger ubiquitin ligase 1): single-cell sequencing (PMID 29802404)
- WASHC1 (WASH complex subunit 1): reported as WASH1; single-cell sequencing (PMID 29802404)
- STAB1 (stabilin 1): single-cell sequencing (PMID 29802404)
- ITGAX (integrin subunit alpha X): single-cell sequencing (PMID 29802404)
- RPS18P9 (ribosomal protein S18 pseudogene 9): single-cell sequencing (PMID 29802404)
- WASH3P (WASP family homolog 3, pseudogene): single-cell sequencing (PMID 29802404)
- SYNE1 (spectrin repeat containing nuclear envelope protein 1): single-cell sequencing (PMID 29802404)
- L3MBTL2 (L3MBTL histone methyl-lysine binding protein 2): single-cell sequencing (PMID 29802404)
- FAN1 (FANCD2 and FANCI associated nuclease 1): single-cell sequencing (PMID 29802404)
- NRIP2 (nuclear receptor interacting protein 2): single-cell sequencing (PMID 29802404)
- APOE (apolipoprotein E): single-cell sequencing (PMID 29802404)
- C1orf174 (chromosome 1 open reading frame 174): single-cell sequencing (PMID 29802404)
- SFXN1 (sideroflexin 1): single-cell sequencing (PMID 29802404)

Papers: Tracing the temporal-spatial transcriptome landscapes of the human fetal digestive tract using single-cell RNA-sequencing. Nature cell biology 2018 (PMID 29802404)
